mmu-miR-341
Mus musculus, Enrichr library TargetScan microRNA 2017

Set type: predicted targets of a microRNA
Resource: http://www.targetscan.org/

Genes (63):
- Zfp106 (zinc finger protein 106)
- Fxyd6 (FXYD domain-containing ion transport regulator 6)
- Ldhc (lactate dehydrogenase C)
- Phf12 (PHD finger protein 12)
- Sox11 (SRY (sex determining region Y)-box 11)
- Hadhb (hydroxyacyl-CoA dehydrogenase trifunctional multienzyme complex subunit beta)
- Tpm3 (tropomyosin 3, gamma)
- C6ORF106
- Arpc2 (actin related protein 2/3 complex, subunit 2)
- Apold1 (apolipoprotein L domain containing 1)
- Acap2 (ArfGAP with coiled-coil, ankyrin repeat and PH domains 2)
- Camk2b (calcium/calmodulin-dependent protein kinase II, beta)
- Trim9 (tripartite motif-containing 9)
- Tbx1 (T-box 1)
- Mycl (Mycl proto-oncogene, bHLH transcription factor)
- Arb2a (ARB2 cotranscriptional regulator A)
- Abhd8 (abhydrolase domain containing 8)
- Mcu (mitochondrial calcium uniporter)
- Kcnip4 (Kv channel interacting protein 4)
- Spin1 (spindlin 1)
- Map6 (microtubule-associated protein 6)
- Rab4a (RAB4A, member RAS oncogene family)
- Zcchc14 (zinc finger, CCHC domain containing 14)
- En1 (engrailed 1)
- Ube2g2 (ubiquitin-conjugating enzyme E2G 2)
- Stk24 (serine/threonine kinase 24)
- Egln1 (egl-9 family hypoxia-inducible factor 1)
- S1pr3 (sphingosine-1-phosphate receptor 3)
- Lpin1 (lipin 1)
- Slc14a1 (solute carrier family 14 (urea transporter), member 1)
- Med12l (mediator complex subunit 12-like)
- Fzd1 (frizzled class receptor 1)
- Parp10 (poly (ADP-ribose) polymerase family, member 10)
- Ifitm10 (interferon induced transmembrane protein 10)
- Prrc1 (proline-rich coiled-coil 1)
- Dnajc16 (DnaJ heat shock protein family (Hsp40) member C16)
- Slc30a9 (solute carrier family 30 (zinc transporter), member 9)
- Tmem135 (transmembrane protein 135)
- Ppm1a (protein phosphatase 1A, magnesium dependent, alpha isoform)
- Ncbp1 (nuclear cap binding protein subunit 1)
- Ice2 (interactor of little elongation complex ELL subunit 2)
- Smim14 (small integral membrane protein 14)
- Mef2c (myocyte enhancer factor 2C)
- Csrnp3 (cysteine-serine-rich nuclear protein 3)
- Mblac1 (metallo-beta-lactamase domain containing 1)
- Fat1 (FAT atypical cadherin 1)
- Atl1 (atlastin GTPase 1)
- Prpsap1 (phosphoribosyl pyrophosphate synthetase-associated protein 1)
- Rabif (RAB interacting factor)
- Rtl3 (retrotransposon Gag like 3)
- Ache (acetylcholinesterase)
- Plekhg5 (pleckstrin homology and RhoGEF domain containing G5)
- Tapt1 (transmembrane anterior posterior transformation 1)
- Edar (ectodysplasin-A receptor)
- Tex2 (testis expressed gene 2)
- Nebl (nebulette)
- Sbds (SBDS ribosome maturation factor)
- Lrriq1 (leucine-rich repeats and IQ motif containing 1)
- Mier2 (MIER family member 2)
- Pax2 (paired box 2)
- Bet1l (Bet1 golgi vesicular membrane trafficking protein like)
- Hoga1 (4-hydroxy-2-oxoglutarate aldolase 1)
- Galnt16 (polypeptide N-acetylgalactosaminyltransferase 16)
